lst1
Homo sapiens, Harmonizome dataset GeneRIF Biological Term Annotations

leukocyte specific transcript 1. The protein encoded by this gene is a membrane protein that can inhibit the proliferation of lymphocytes. Expression of this gene is enhanced by lipopolysaccharide, interferon-gamma, and bacteria. Several transcript variants encoding different isoforms have been found for this gene. [provided by RefSeq, Oct 2011] (NCBI Entrez Gene Database, 7940)

Set type: biological term
Association: gene-biological term associations from literature-supported statements describing functions of genes
Measurement: association by literature curation

Genes (7):
TNF, PTPN6, LTA, HLA-DRB1, PTPN11, NCR3, LST1
